Thyroid Carcinoma
Homo sapiens, Harmonizome dataset DisGeNET Gene-Disease Associations

Link: https://www.disgenet.org/browser/0/1/0/C0549473
Set type: disease
Association: gene-disease associations curated from genetic association studies
Measurement: genetic association by data aggregation from genome-wide association and other genetic association studies

Genes (1017):
ABCB1 ABCC1 ABCE1 ABCG2 ABI3 ABI3BP ABL1 ABO ACACA ACE ACE2 ACP1 ACR ACTB ACVR1B ADGRE2 ADGRE5 AFAP1L2 AFM AGK AGPS AHR AHSA1 AICDA AIMP2
AKAP4 AKAP9 AKR1C2 AKT1 AKT3 ALB ALDH1A1 ALK ALOX12 ALOX15 ALX4 AMBP AMH AMPD1 ANGPTL2 ANKRD36B ANO5 ANPEP ANXA1 ANXA5 ANXA6 APC APOB APRT AQP3
AQP4 AR ARAF ARG1 ARG2 ARHGAP24 ARHGEF7 ARR3 ARSA ASAH1 ASCC1 ATF1 ATF2 ATF7IP ATG16L1 ATG5 ATG9B ATIC ATM ATP5F1E AURKB BAAT BAG3 BAP1 BASP1
BAX BCAM BCAT2 BCL2 BDNF BECN1 BHLHE40 BHLHE41 BID BLM BMP1 BMP4 BMP8A BMPR1A BMS1 BNIP3 BRAF BRCA2 BRD4 BSG BTG1 BTG2 BUB1 BUB1B BUB3
C14orf93 C1D CA12 CALCA CAMP CARD11 CASP10 CASP3 CASP8 CASR CAT CAV1 CAVIN2 CBLL2 CBX1 CBX5 CBX7 CCDC6 CCDC80 CCK CCKBR CCL15 CCL2 CCL20 CCN1
CCN2 CCND1 CCND2 CCNE2 CCNG2 CCR6 CCR7 CD274 CD34 CD3D CD40 CD40LG CD44 CD63 CD68 CD74 CD82 CDC23 CDC73 CDH1 CDH16 CDH17 CDH5 CDH6 CDK2
CDK4 CDK5 CDKN1A CDKN1B CDKN1C CDKN2A CDKN2B CDSN CEACAM1 CEACAM5 CETN1 CHEK2 CIB1 CITED1 CITED2 CKAP4 CLDN1 CLEC4D CLOCK CLU CMPK1 CMPK2 CNTN1 COL11A2 COL1A1
COPZ1 CORO1A COX5A COX8A CPAP CPOX CPSF2 CREB3L2 CREB5 CREBBP CRIP1 CRIP2 CRISP2 CRK CRYGD CRYZ CSE1L CSF1 CSF1R CSF2 CTAG1A CTAG1B CTDSPL CTLA4 CTNNB1
CTSB CXADR CXCL1 CXCL10 CXCL12 CXCL16 CXCL8 CXCR1 CXCR2 CXCR4 CXXC5 CYB5R3 CYP19A1 CYP1A1 CYP24A1 CYP3A4 DACT2 DCTN6 DDIT3 DDR1 DDT DECR1 DEUP1 DIAPH1 DICER1
DIPK2A DKK1 DKK3 DMBT1 DNER DNMT1 DNMT3A DPEP1 DPP4 DR1 DUOX2 DUSP4 DUSP5 DUSP6 ECM1 EDN1 EDNRA EFNB2 EGF EGFR EHF EIF1AX EIF2AK2 EIF4A3 EIF4E
ELAVL1 ELF3 ELK1 ELN ENDOU ENPP2 EPAS1 EPB41L4A EPCAM EPHB2 EPO EPOR ERBB2 ERCC2 ERCC5 ERRFI1 ESR1 ESR2 ETFA ETS1 ETV6 EWSR1 EXOSC6 EZH2 EZR
F11R F9 FABP4 FAM107B FAP FAS FASLG FBLIM1 FBN1 FBXW7 FCGBP FGD3 FGF13 FGF19 FGF2 FGF21 FGF3 FGFR1 FGFR2 FGFR4 FH FHIT FHOD3 FLCN FLT3
FN1 FOLH1 FOS FOSB FOSL1 FOXA1 FOXD3 FOXE1 FOXI1 FOXM1 FOXO3 FOXP3 FSD1 FSD1L FUCA1 FXYD5 FYN FZD4 FZD8 G6PD GABPA GADD45G GAP43 GAPDH GAS6
GATAD2A GDF1 GDF15 GDNF GEM GGCT GH1 GHRH GHSR GINS2 GJB3 GLB1 GNAS GNB3 GOLGA5 GOPC GORASP1 GOT2 GPC3 GPD2 GPER1 GPLD1 GPR151 GPR68 GPRC6A
GPX1 GPX3 GRAP2 GRB14 GREM1 GRK2 GSTK1 GSTM1 GSTM2 GSTO1 GSTP1 GSTT1 GYPA H2AX HABP2 HAMP HDAC1 HDAC2 HDAC6 HDAC9 HEMGN HGF HHIP HIF1A HIF1AN
HIPK2 HLA-C HLA-DQA2 HLA-G HLTF HMGA1 HMGA2 HMGB1 HMGN4 HMOX1 HNF1A HNRNPD HNRNPF HOOK1 HOPX HORMAD2 HOXC10 HPGD HPGDS HPSE HRAS HSF2 HSP90AA1 HSPA5 HSPA9
HUWE1 ICAM1 ID1 ID3 IDH1 IDH2 IDO1 IDUA IFI27 IFNA1 IFNA13 IFNA2 IFNG IFT88 IGF1 IGF1R IGF2 IGF2BP3 IGFBP1 IGFBP4 IGFBP7 IGSF1 IL10 IL13RA2 IL17A
IL17RB IL18 IL1A IL1B IL1R1 IL1R2 IL2 IL21 IL22 IL23A IL32 IL37 IL4 IL6 ILK IMP3 INF2 ING5 INPP4B INSL3 INSR INTS2 IQGAP1 IRAK1 IRF5
IRS1 ITCH ITGA3 ITGAM IYD JUN JUNB JUND KCNJ10 KDM1A KDR KEAP1 KIF22 KIR2DS5 KIR3DL1 KISS1 KIT KITLG KL KLB KLF17 KLF2 KLF5 KLHL14 KLK3
KLLN KNG1 KRAS KRT19 KRT20 KSR1 L1CAM LAMB3 LASP1 LAT LCN2 LDHA LEP LETM1 LGALS1 LGALS3 LGR4 LGR6 LIG4 LILRB1 LIMD2 LIMK1 LMNA LMTK3 LOX
LOXL2 LPA LPAR3 LRG1 LRIG1 LRP1 LRP4 LRRC34 LRRK2 LTBP2 MADD MAP1LC3B MAP2K1 MAP2K7 MAP3K8 MAP4K4 MAPK1 MAPK14 MAPK3 MAPK4 MAPK8 MAPKAP1 MARCKSL1 MASTL MBL2
MBTPS1 MC1R MCL1 MCM7 MDM2 MED12 MEN1 MET MFAP1 MGMT MIB1 MIB2 MICA MIEF1 MKI67 MLF1 MLH1 MME MMP1 MMP11 MMP14 MMP2 MMP20 MMP7 MMP9
MMRN1 MPEG1 MR1 MRC1 MREG MRGPRX1 MRGPRX3 MRGPRX4 MRO MS4A1 MSH6 MST1 MT-CO1 MT-CO2 MT-ND1 MT1A MT1G MT1M MTDH MTHFR MTOR MUC1 MUC15 MUL1 MUTYH
MVD MYC MYCN MYH9 MYO1F NAMPT NAPSA NAT2 NCAM1 NCOA1 NCOA4 NCOA5 NDRG1 NDRG2 NDUFA13 NECTIN1 NEMP1 NFE2L2 NFIL3 NFKB1 NGF NIBAN1 NKX2-1 NME1 NNMT
NOC2L NOTCH1 NOTCH3 NOVA1 NOX1 NOX4 NPC2 NQO1 NR1D1 NR1I3 NR2F1 NR4A1 NRARP NRAS NRCAM NRG1 NRP2 NTRK1 NTRK3 OBP2A OGFR OPN1LW OXA1L OXER1 PA2G4
PAEP PAG1 PAK1 PAM PARP1 PARP4 PATZ1 PAX8 PCBP1 PCBP4 PCNA PCNX2 PDCD1 PDE5A PDGFA PDGFRA PDK1 PDLIM7 PDPK1 PDPN PDZK1IP1 PEA15 PECAM1 PEG3 PELI1
PFKFB3 PGF PGR PHF20 PIK3CA PIK3CB PIK3CD PIK3CG PITX2 PIWIL2 PJA2 PKHD1L1 PKM PLA2R1 PLG PLK1 POLDIP2 POMC POSTN POT1 POU5F1 POU5F1B PPARG PPARGC1B PPL
PPM1D PPP1R13L PPP1R15A PPP1R2C PPP6C PRDM2 PRDM6 PRDX5 PRIMA1 PRKAA1 PRKAA2 PRKAB1 PRKAR1A PRKCA PRKCB PRKCD PRKCQ PRKDC PRKN PRL PROK1 PROM1 PROX1 PRRT2 PRSS55
PSMD9 PSME3 PTCH1 PTCH2 PTEN PTGDS PTGES2 PTGS1 PTGS2 PTH PTK2B PTMA PTMS PTPN11 PTPN2 PTPRF PTPRJ PTTG1 PTTG1IP PYCARD RAB11A RAC2 RAD51 RAD52 RAF1
RAMP1 RAP1B RAP1GAP RAPGEF3 RAPGEF4 RARA RARB RASAL1 RASGRF1 RASGRP1 RASIP1 RASSF1 RASSF10 RASSF2 RASSF5 RBBP4 RBMY1A1 RBMY1D RBP2 RBX1 RCAN1 RCC1 REC8 RECK REG3A
RELA REN RET REV1 RGCC RGS4 RHBDF2 RHOA RLN2 RNASE1 RNASE3 RNF139 RNF19A RNH1 ROS1 RPE65 RPL29 RPL36A RPS27 RREB1 RRS1 RSPO2 RTN4IP1 RUNX2 RUNX3
RXFP1 RXRA RXRB RYR2 S100A1 S100A10 S100A12 S100A4 S100A8 S100A9 S100B S1PR2 SAGE1 SARDH SASH1 SCD SCG5 SCN10A SDC4 SDF4 SDHB SDHD SDS SEC23B SEC62
SEMA6A SERPINA1 SERPINA5 SERPINB5 SETD2 SGK1 SGSM3 SHC3 SHH SHOC2 SIRT1 SIRT3 SIRT4 SIRT7 SKP2 SLC12A9 SLC16A2 SLC16A3 SLC16A4 SLC1A3 SLC26A4 SLC2A1 SLC35F2 SLC5A5 SLC5A8
SLC6A9 SLC7A1 SLC7A5 SLCO2B1 SLCO6A1 SLIT2 SLIT3 SLURP1 SMAD3 SMAD4 SMG1 SMUG1 SMURF1 SNAI1 SNAI2 SNX5 SOAT1 SOCS3 SOD3 SORD SORT1 SOSTDC1 SOX11 SOX15 SOX17
SOX2 SOX9 SPAG9 SPANXA1 SPARC SPC24 SPG7 SPHK1 SPP1 SPRY2 SPRY4 SPZ1 SRC SRGAP1 SRP72 SSH2 SST SSTR2 SSTR3 SSX2 SSX2B ST13 STAT3 STC1 STK11
STK17B STK3 STK4 STOML2 STRN SYT1 SYTL2 TACSTD2 TAF1 TAFAZZIN TAS2R38 TBC1D9 TBX1 TBX15 TCEAL4 TCF3 TCF7L1 TCIM TCP1 TCTN1 TEK TEP1 TERT TFAP2B TFCP2L1
TFF3 TFG TG TGFB1 TGFBR2 THBS1 THRA THRB TIAM1 TICAM2 TIMM44 TIMP1 TIMP2 TIMP3 TIMP4 TINAGL1 TKTL1 TMED7 TMED7-TICAM2 TMEM184C TMPRSS4 TMSB10 TMT1A TMT1B TNC
TNF TNFRSF11B TNFRSF13B TNFSF10 TOMM20 TP53 TP53BP1 TP63 TP73 TPCN1 TPM3 TPO TPR TRAP1 TRIM13 TRIM29 TRIM44 TRIP13 TRPC1 TSC1 TSC2 TSG101 TSHR TSPAN13 TSPO
TTF1 TTF2 TTK TUFT1 TUG1 TWIST1 TXN TXNIP TXNRD1 TXNRD2 UBE2C UBE2N UBE2Z UBE4A UCHL1 ULBP2 UNC5B UPP1 USE1 USF1 USF2 USF3 UVRAG VASN VCAN
VCP VDAC1 VDR VEGFA VEGFC VHL VIM VTCN1 VTN WDR11 WDR3 WIPF1 WLS WNK1 WRN WT1 WWOX XPO5 XPR1 XRCC1 XRCC2 XRCC3 XRCC4 XRCC5 YAP1
YES1 YY1 ZBTB5 ZCCHC12 ZEB1 ZFP69B ZHX2 ZIC1 ZMYND10 ZNF20 ZNF331 ZNF367 ZNF395 ZNF654 ZNF677 ZNRD2 ZNRF3
